Organism: Rattus norvegicus
Source: miEAA, GO Annotations indirect mature

microRNAs (3):
- rno-miR-187-3p
- rno-miR-290
- rno-miR-9a-5p

microRNA set: RNA polymerase II CTD heptapeptide repeat kinase activity (GO:0008353)
